Organism: Danio rerio
Source: FishEnrichr library GO Biological Process 2018
Set type: genes annotated to a Gene Ontology biological process

Genes (47):
- marchf2 (membrane-associated ring finger (C3HC4) 2)
- hsp70l (heat shock cognate 70-kd protein, like)
- irf8 (interferon regulatory factor 8)
- sumo3a (small ubiquitin like modifier 3a)
- arrb1 (arrestin, beta 1)
- pbx1a (pre-B-cell leukemia homeobox 1a)
- supt5h (SPT5 homolog, DSIF elongation factor subunit)
- sumo2b (small ubiquitin like modifier 2b)
- sptb (spectrin, beta, erythrocytic)
- sumo1 (small ubiquitin like modifier 1)
- cnr2 (cannabinoid receptor 2)
- drc9 (dynein regulatory complex subunit 9)
- etsrp (ETS1-related protein)
- gata5 (GATA binding protein 5)
- ddx18 (DEAD-box helicase 18)
- etv6 (ETS variant transcription factor 6)
- sox32 (SRY-box transcription factor 32)
- nap1l4a (nucleosome assembly protein 1-like 4a)
- runx2a (RUNX family transcription factor 2a)
- cebpa (CCAAT enhancer binding protein alpha)
- gja1b (gap junction protein alpha 1b)
- chd7 (chromodomain helicase DNA binding protein 7)
- epoa (erythropoietin a)
- taf3 (TAF3 RNA polymerase II, TATA box binding protein (TBP)-associated facto)
- alas2 (5'-aminolevulinate synthase 2)
- pgm3 (phosphoglucomutase 3)
- epb41b (erythrocyte membrane protein band 4.1b)
- pdia5 (protein disulfide isomerase family A, member 5)
- epor (erythropoietin receptor)
- znf148 (zinc finger protein 148)
- spry4 (sprouty homolog 4 (Drosophila))
- kras (KRas proto-oncogene, GTPase)
- smox (spermine oxidase)
- zfpm1 (zinc finger protein, FOG family member 1)
- gna13b (G protein subunit alpha 13b)
- fbxo5 (F-box protein 5)
- gata6 (GATA binding protein 6)
- hhex (hematopoietically expressed homeobox)
- vegfaa (vascular endothelial growth factor Aa)
- spi1b (Spi-1 proto-oncogene b)
- runx2b (RUNX family transcription factor 2b)
- gata4 (GATA binding protein 4)
- tll1 (tolloid-like 1)
- jak2a (Janus kinase 2a)
- hoxd4a (homeobox D4a)
- socs1a (suppressor of cytokine signaling 1a)
- emilin1a (elastin microfibril interfacer 1a)

Gene set: slc25a37
